Organism: Xenopus laevis
Source: Gene Ontology annotations
Aspect: biological process
Evidence codes: ISS sequence or structural similarity

Genes annotated directly (2):
- cul3.L (cullin 3 L homeolog): acts upstream of or within, ISS
- cul3.S (cullin 3 S homeolog): acts upstream of or within, ISS

Further genes annotated to more specific terms (5):
ccnd1.L cdc25c.S cdc7.L nsmce2.L plk1.S

GO term: positive regulation of mitotic cell cycle phase transition
Any process that activates or increases the frequency, rate or extent of mitotic cell cycle phase transition.
Identifier: GO:1901992
Synonyms: up regulation of mitotic cell cycle phase transition; up-regulation of mitotic cell cycle phase transition; upregulation of mitotic cell cycle phase transition
Parent terms: is a positive regulation of mitotic cell cycle; is a positive regulation of cell cycle phase transition; is a regulation of mitotic cell cycle phase transition
Regulates: positively regulates mitotic cell cycle phase transition
Child terms with annotated genes: positive regulation of G2/M transition of mitotic cell cycle (2); positive regulation of mitotic metaphase/anaphase transition (4); positive regulation of G1/S transition of mitotic cell cycle (1)
